# pharyngo-tympanic tube gland

Organism: Mus musculus
Source: Alliance of Genome Resources curated wild-type expression
Aspect: anatomical structure

Genes expressed here (1):
- Muc5b (mucin 5, subtype B, tracheobronchial): (TS28, immunohistochemistry) PMID:39422348

Identifier: EMAPA:38315
Parent terms: is a submucosal gland; part of pharyngo-tympanic tube
